ERBB2-EGFR signaling pathway (GO:0038134)
Homo sapiens, miEAA, GO Annotations indirect mature

microRNAs (245):
hsa-let-7a-5p hsa-miR-1-3p hsa-miR-1-5p hsa-miR-103a-2-5p hsa-miR-106a-5p hsa-miR-106b-5p hsa-miR-122-5p hsa-miR-1225-3p hsa-miR-1233-3p hsa-miR-1236-5p hsa-miR-124-3p hsa-miR-125a-5p hsa-miR-125b-5p hsa-miR-128-3p hsa-miR-1296-5p hsa-miR-1304-5p hsa-miR-130a-3p hsa-miR-130b-3p hsa-miR-132-3p hsa-miR-133a-3p hsa-miR-133a-5p hsa-miR-133b hsa-miR-134-5p hsa-miR-135a-3p hsa-miR-135a-5p
hsa-miR-137-3p hsa-miR-145-5p hsa-miR-1468-3p hsa-miR-146a-3p hsa-miR-146a-5p hsa-miR-146b-5p hsa-miR-150-5p hsa-miR-152-3p hsa-miR-1539 hsa-miR-155-3p hsa-miR-155-5p hsa-miR-16-5p hsa-miR-17-5p hsa-miR-181a-5p hsa-miR-1827 hsa-miR-186-3p hsa-miR-18a-3p hsa-miR-1913 hsa-miR-193a-3p hsa-miR-193a-5p hsa-miR-1976 hsa-miR-199a-5p hsa-miR-199b-5p hsa-miR-19a-3p hsa-miR-19b-3p
hsa-miR-200a-3p hsa-miR-203b-3p hsa-miR-205-5p hsa-miR-20a-5p hsa-miR-20b-5p hsa-miR-21-5p hsa-miR-211-3p hsa-miR-2116-3p hsa-miR-2116-5p hsa-miR-218-5p hsa-miR-219a-1-3p hsa-miR-219a-5p hsa-miR-22-3p hsa-miR-22-5p hsa-miR-222-5p hsa-miR-223-5p hsa-miR-24-3p hsa-miR-2467-5p hsa-miR-25-3p hsa-miR-27a-3p hsa-miR-27a-5p hsa-miR-27b-3p hsa-miR-2861 hsa-miR-298 hsa-miR-29a-3p
hsa-miR-29b-3p hsa-miR-29c-3p hsa-miR-301a-3p hsa-miR-301a-5p hsa-miR-301b-3p hsa-miR-301b-5p hsa-miR-302b-3p hsa-miR-302c-5p hsa-miR-302f hsa-miR-30a-5p hsa-miR-30b-5p hsa-miR-30c-5p hsa-miR-30d-5p hsa-miR-30e-5p hsa-miR-3116 hsa-miR-3127-5p hsa-miR-3136-3p hsa-miR-3140-3p hsa-miR-3143 hsa-miR-3188 hsa-miR-3193 hsa-miR-323a-3p hsa-miR-323b-5p hsa-miR-324-3p hsa-miR-326
hsa-miR-328-5p hsa-miR-329-5p hsa-miR-331-3p hsa-miR-335-5p hsa-miR-34a-5p hsa-miR-3622b-5p hsa-miR-3663-3p hsa-miR-3666 hsa-miR-3667-3p hsa-miR-374b-3p hsa-miR-375-3p hsa-miR-376c-3p hsa-miR-3921 hsa-miR-3923 hsa-miR-3975 hsa-miR-3977 hsa-miR-4270 hsa-miR-4273 hsa-miR-4275 hsa-miR-4295 hsa-miR-4315 hsa-miR-4326 hsa-miR-4427 hsa-miR-4433a-3p hsa-miR-4433b-3p
hsa-miR-4437 hsa-miR-4441 hsa-miR-4464 hsa-miR-4471 hsa-miR-4495 hsa-miR-4506 hsa-miR-4524a-5p hsa-miR-4524b-5p hsa-miR-4528 hsa-miR-454-3p hsa-miR-4641 hsa-miR-4642 hsa-miR-4649-3p hsa-miR-4653-5p hsa-miR-4674 hsa-miR-4677-5p hsa-miR-4680-3p hsa-miR-4706 hsa-miR-4713-5p hsa-miR-4715-5p hsa-miR-4722-5p hsa-miR-4727-5p hsa-miR-4734 hsa-miR-4735-5p hsa-miR-4748
hsa-miR-4749-5p hsa-miR-4786-5p hsa-miR-4790-3p hsa-miR-4790-5p hsa-miR-4797-5p hsa-miR-485-5p hsa-miR-486-3p hsa-miR-490-3p hsa-miR-491-5p hsa-miR-498-5p hsa-miR-5001-3p hsa-miR-5002-3p hsa-miR-505-3p hsa-miR-5187-3p hsa-miR-519a-3p hsa-miR-519b-3p hsa-miR-519c-3p hsa-miR-519d-3p hsa-miR-520b-3p hsa-miR-520e-3p hsa-miR-526b-3p hsa-miR-532-3p hsa-miR-541-3p hsa-miR-542-5p hsa-miR-548aj-5p
hsa-miR-548aw hsa-miR-548az-5p hsa-miR-548d-3p hsa-miR-548f-5p hsa-miR-548g-5p hsa-miR-548t-5p hsa-miR-548x-5p hsa-miR-552-3p hsa-miR-5584-5p hsa-miR-559 hsa-miR-571 hsa-miR-574-3p hsa-miR-576-5p hsa-miR-593-3p hsa-miR-6072 hsa-miR-624-5p hsa-miR-629-3p hsa-miR-6501-3p hsa-miR-6504-3p hsa-miR-656-3p hsa-miR-665 hsa-miR-670-3p hsa-miR-6715b-3p hsa-miR-6730-3p hsa-miR-6734-3p
hsa-miR-6738-3p hsa-miR-6739-3p hsa-miR-6750-5p hsa-miR-6754-5p hsa-miR-6757-5p hsa-miR-6765-5p hsa-miR-6795-5p hsa-miR-6807-5p hsa-miR-6808-5p hsa-miR-6814-5p hsa-miR-6817-3p hsa-miR-6818-5p hsa-miR-6822-5p hsa-miR-6840-3p hsa-miR-6844 hsa-miR-6845-3p hsa-miR-6867-3p hsa-miR-6868-3p hsa-miR-6873-3p hsa-miR-6884-5p hsa-miR-6885-3p hsa-miR-6885-5p hsa-miR-6887-5p hsa-miR-6891-3p hsa-miR-6893-5p
hsa-miR-6894-5p hsa-miR-7-1-3p hsa-miR-7-5p hsa-miR-7109-5p hsa-miR-7110-3p hsa-miR-7155-3p hsa-miR-7156-5p hsa-miR-7158-3p hsa-miR-744-5p hsa-miR-759 hsa-miR-769-5p hsa-miR-7845-5p hsa-miR-8059 hsa-miR-8065 hsa-miR-875-5p hsa-miR-888-3p hsa-miR-92a-3p hsa-miR-93-5p hsa-miR-940 hsa-miR-9500
